Organism: Mus musculus
Source: miEAA, MNDR precursor

microRNAs (2):
mmu-mir-155, mmu-mir-15b

microRNA set: Encephalitis japanese
